Organism: Rattus norvegicus
Source: Gene Ontology annotations
Aspect: biological process
Evidence codes: ISO sequence orthology

Genes annotated directly (2):
- Pou4f1 (POU class 4 homeobox 1): acts upstream of or within, ISO | involved in, ISO
- Ntrk2 (neurotrophic receptor tyrosine kinase 2): involved in, ISO

Genes annotated directly: acts upstream of or within, ISO (5):
- Hand2 (heart and neural crest derivatives expressed 2)
- Hoxd10 (homeo box D10)
- Hoxd9 (homeo box D9)
- Isl1 (ISL LIM homeobox 1)
- Onecut2 (one cut homeobox 2)

Further genes annotated to more specific terms (4):
Slc25a46, Tbce, Nefh, Pmp22

GO term: peripheral nervous system neuron development
The process whose specific outcome is the progression of a neuron whose cell body is located in the peripheral nervous system, from initial commitment of the cell to a neuronal fate, to the fully functional differentiated neuron.
Identifier: GO:0048935
Parent terms: is a neuron development; part of peripheral nervous system neuron differentiation
Child terms with annotated genes: peripheral nervous system neuron axonogenesis (5)
